# vocal learning (GO:0042297)

Organism: Mus musculus
Source: miEAA, GO Annotations indirect mature

microRNAs (46):
- mmu-miR-1187
- mmu-miR-1192
- mmu-miR-1198-5p
- mmu-miR-124-3p
- mmu-miR-129-5p
- mmu-miR-136-5p
- mmu-miR-184-3p
- mmu-miR-190a-5p
- mmu-miR-1943-5p
- mmu-miR-1b-5p
- mmu-miR-208a-3p
- mmu-miR-208b-3p
- mmu-miR-297a-5p
- mmu-miR-297b-3p
- mmu-miR-297b-5p
- mmu-miR-297c-5p
- mmu-miR-327
- mmu-miR-340-5p
- mmu-miR-466a-3p
- mmu-miR-466a-5p
- mmu-miR-466b-3p
- mmu-miR-466c-3p
- mmu-miR-466d-3p
- mmu-miR-466d-5p
- mmu-miR-466e-3p
- mmu-miR-466e-5p
- mmu-miR-466i-5p
- mmu-miR-466k
- mmu-miR-466l-5p
- mmu-miR-466m-3p
- mmu-miR-466n-5p
- mmu-miR-466o-3p
- mmu-miR-466p-3p
- mmu-miR-466p-5p
- mmu-miR-467g
- mmu-miR-495-3p
- mmu-miR-499-5p
- mmu-miR-5101
- mmu-miR-511-3p
- mmu-miR-5125
- mmu-miR-539-5p
- mmu-miR-592-5p
- mmu-miR-669n
- mmu-miR-706
- mmu-miR-758-3p
- mmu-miR-883a-5p
